Organism: Homo sapiens
Source: ChEA3 tissue library, brain
Content: genes co-expressed with the factor in samples of this tissue

Co-expressed genes (300):
DNAI3, CYP2C18, ANKRD26P2, RP11-38O14.6, OSBPL9, HNRNPA1P24, RP11-98L5.4, RP11-822E23.3, ANKRD2, ZNF92P1Y, CYP11B1, DKK2, ZNF30, ZFP30, OR2L2, RP11-62E14.2, SEPTIN2, RP11-430G17.1, CEACAM21, ENAH, MCC, AMTN, AF038458.4, TANK, WSB1,
SETP10, ATRX, RINT1, CXCR2P1, RP11-397P13.6, RHOJ, PLEKHA3P1, COL11A1, RFX5, AC010240.2, RP11-467L19.11, SEC24A, LARGE2, RAF1, FBN2, IBTK, RP11-62J1.3, LL0XNC01-116E7.1, LPCAT2, FSTL1, MEF2AP1, GANAB, SLC35D2, KIRREL1, CALD1,
SRPX2, ALOX15, EIF4G2, OR2T33, CLEC12A, ADAM28, ZSCAN5DP, POLR1B, SHROOM3, NT5DC3, RPE65, GLT8D1, GALNT10, RP11-529A4.4, ETV4, RP1-27C22.1, SPRY4, PTRH2, RAD21, AKAP14, RP11-63A23.2, IQGAP1, TRAM1, EEF1A1P20, ZBED6,
COL4A5, MAPK15, IGLL3P, SLC47A1P1, DCP1A, OR5P3, CPSF4L, CNKSR1, TUBB, SLC16A1, ANTXR1, CPNE8, ABCB4, MAJIN, RP11-107E21.1, NAP1L4P1, CCAR1, MCRS1, CNTNAP2, STK33, AJUBA, RP1-290I10.2, ANO4, OSTC, LAPTM4A,
COL2A1, MED20, MCIDAS, TRIM28, OR2T8, CDCA4P1, RP11-277I20.3, SH3BP4, LAMB2, PDLIM1, SHC1, CHP1, PAICS, ANO1, MEST, BZW1, VCL, SELENON, C8orf88, AC004854.5, ARAP3, ELK3, DAB2, GCNT1, CATSPER4,
POLR3C, LPP, LAMC1, LAMB1, ZNF618, UBA1, PDCL2, CUL4B, RGL2, LRRIQ4, ELOBP3, F2RL1, CTNND1, RHBDF1, AC009237.17, AC009238.7, CNN2, CROCC2, AMOTL1, NPM1P29, P3H2, OR2T32P, OTX2, RPS20P2, CDC20B,
HDLBP, ARHGAP18, PPIB, ACSBG2, RP11-844P9.4, CEP57L1P1, RP11-10F11.2, RP11-39E3.4, IFT140, GEMIN5, CCNG1, MIER3, TGIF1, HSPE1P3, E2F8, CTNNB1, GET1P1, ZNF28, SLC4A2, DVL3, SPRY1, DCBLD2, CEMIP2, ERBB2, SLC20A1,
SULF1, NOTCH2, LASP1, CLIC6, LRATD2, SALL2, IRS1, LDLRAD3, COL4A6, P4HB, ENTHD1, DNAI2, CPSF1, COL18A1, PALLD, REC114, GNS, PPP1R3B, ESYT1, RP11-164H5.1, IL17RD, BTF3P13, SH3PXD2B, TENT5A, SEC61A1,
RP13-347D8.7, SLC38A2, JKAMP, CTD-2012J19.2, RP13-26D14.2, SLC44A2, PDCD10, PIGG, TMEM39A, RP1-136J15.5, CACUL1, YWHAQ, TM4SF18, SDC2, PABPC1L, ETV5, CGGBP1, DUSP6, GPC4, RHOA, RP6-24A23.6, KDELR2, NRAS, SNX20, SPATA18,
S100A11, PPIAP24, KIF11, VAT1, PXDN, CNOT12, RAC1P9, CD276, SVOPL, WLS, XXBAC-B444P24.10, SLFN12, PLK1, ACTB, FREM2, RPN1, ZNF185, ADAMTS15, LCTL, TEAD2, MAGED2, WTAP, CTC1, LEAP2, CDC42,
HSP90B1, HYAL2, BMP4, UBE2V1P1, IMPDH1P10, NDOR1, LGR4, PTK7, FLNA, ADAMTS3, RP1-99E18.2, ADAM9, WDR6, LUC7L2, PLEKHG2, OR2A7, RP11-22B23.1, CCNO, EMILIN3, ZNF594, SLC31A1, ZWILCH, TPM1, GSTA9P, FOXJ1,
CTTN, RPS2P5, SPARC, TCEA1, EEF1G, STT3A, RARS1, CNN2P4, LRRC17, AC011742.3, CLIC1, DUX4L32, IARS1, BCAR3, ADGRE4P, CALU, CFAP126, MRE11, TEKT1, HEG1, GNG12, SORBS2, GALNT2, SULF2, SEMA6A

Transcription factor: ZBTB9 (zinc finger and BTB domain containing 9)
